GMP salvage
Canis lupus familiaris, Gene Ontology annotations

Any process which produces guanosine monophosphate from derivatives of it, without de novo synthesis.

Identifier: GO:0032263
Parent terms: is a GMP biosynthetic process; is a purine ribonucleotide salvage
Aspect: biological process
Evidence codes: IBA biological aspect of ancestor; IEA electronic annotation

Genes annotated directly (4):
- A0A8I3NBQ2: involved in, IBA; IEA
- ADA (adenosine deaminase): involved in, IEA
- APRT (adenine phosphoribosyltransferase): involved in, IEA
- HPRT1 (hypoxanthine phosphoribosyltransferase 1): involved in, IEA; IBA
